Organism: Mus musculus
Source: Enrichr library WikiPathways 2016
Set type: genes taking part in a curated pathway
Resource: http://www.wikipathways.org/index.php/Download_Pathways

Genes (122):
Ackr5, Adgra2, Adgra3, Adgrd1, Adgrf1, Adgrf2, Adgrf3, Adgrf4, Adgrf5, Adgrg3, Adgrg4, Adgrg5, Adgrg6, Adgrg7, Brs3, Cmklr1, Cmklr2, Rho, Gpr101, Gpr107, Gpr108, Gpr12, Gpr135, Gpr137, Gpr137b,
Gpr137c, Gpr139, Gpr141, Gpr142, Gpr146, Gpr149, Gpr150, Gpr152, Gpr153, Gpr155, Gpr156, Gpr157, Gpr158, Gpr160, Gpr161, Gpr162, Gpr171, Gpr173, Gpr176, Gpr179, Gpr180, Gpr183, Gpr19, Gpr20, Gpr21,
Gpr22, Gpr25, Gpr26, Gpr27, Gpr3, Gpr31, Gpr33, Gpr34, Gpr35, Gpr37, Gpr37l1, Gpr4, Gpr55, Gpr61, Gpr63, Gpr75, Gpr82, Gpr83, Gpr84, Gpr85, Gpr87, Gpr88, Hcar1, Lgr4, Lgr5,
Lgr6, Mrgpre, Mrgprf, Mrgprg, Mrgprx1, Mrgprx2, Mrgprx3-ps, MRGPRX4, Opn1mw, Opn1sw, Oprl1, OR10H3, Or1j1, Or1m1, Or2b6, Or2c1, Or4c3, Or5ap2, Or5ar1, Or5b21, OR5H15, OR5H6, OR5J2, OR5P2, OR5P3,
OR5T2, OR7A17, Or8a1, Or8b8, OR8U1, Ptgdr2, Slc52a2, Taar2, Taar5, Taar6, Taar9, Tas1r1, Tas1r2, Tas1r3, TAS2R10, Tas2r131, Tas2r138, Tas2r139, Tas2r146-ps1, TAS2R60, Tpra1, Wls

Gene list: Odorant GPCRs Mus musculus WP1397
